Organism: Sus scrofa
Source: Gene Ontology annotations
Aspect: biological process
Evidence codes: IBA biological aspect of ancestor; IEA electronic annotation

Genes annotated directly (1):
- LRPAP1 (LDL receptor related protein associated protein 1): involved in, IBA; IEA

Genes annotated directly: involved in, IEA (4):
- ANKRD13D (ankyrin repeat domain 13D)
- ANKRD13A (ankyrin repeat domain 13A)
- ANKRD13B (ankyrin repeat domain 13B)
- PCSK9 (proprotein convertase subtilisin/kexin type 9)

Further genes annotated to more specific terms (1):
UBQLN2

GO term: negative regulation of receptor internalization
Any process that stops, prevents, or reduces the frequency, rate or extent of receptor internalization.
Identifier: GO:0002091
Synonyms: down regulation of receptor internalization; down-regulation of receptor internalization; downregulation of receptor internalization
Parent terms: is a regulation of receptor internalization; is a negative regulation of receptor-mediated endocytosis
Regulates: negatively regulates receptor internalization
Child terms with annotated genes: negative regulation of G protein-coupled receptor internalization (1)
